GO term: 4-hydroxybenzoate polyprenyltransferase activity
Species: Escherichia coli K-12
Database: Gene Ontology annotations
Description: Catalysis of the reaction: 4-hydroxybenzoate + an all-trans-polyprenyl diphosphate = a 4-hydroxy-3-all-trans-polyprenylbenzoate + diphosphate.
Identifier: GO:0008412
Synonyms: 4-HB polyprenyltransferase activity; para-hydroxybenzoate transferase activity; para-hydroxybenzoate-polyprenyl diphosphate transferase activity; para-hydroxybenzoate:polyprenyltransferase activity; PHB polyprenyl diphosphate transferase activity
Parent terms: is a prenyltransferase activity
Aspect: molecular function
Evidence codes: IBA biological aspect of ancestor; IDA direct assay; IEA electronic annotation

Genes annotated directly (1):
- ubiA (4-hydroxybenzoate octaprenyltransferase): enables, IDA PMID:8155731; IEA; IBA
